12919955-table1
Mus musculus, Enrichr library GeneSigDB

Study: PMID:12919955
Set type: gene signatures transcribed from tables of published papers
Resource: https://pubmed.ncbi.nlm.nih.gov/22110038/

Genes (69):
Rubcn Prss3b Cipc Pdzph1 Rex1bd Acd Acer3 Actr1b Adgra3 Aimp1 Akirin1 Amacr Aurkb Bnip3l Ccdc91 Cela2a ES31 Chchd6 Cldnd1 Cspg4 Dazap2 Echdc2 Enoph1 Erlin2 Flii
Gng2 Ifi27l2a Ift22 Impa1 Krt10 Krtap9-3 Lepr Lrrc58 Lsm7 Ltbp3 Mbnl1 Mcl1 Mif Mob1a Mpc2 Mvp Nfx1 Nme5 Nup88 Paics Pbrm1 Pls3 Pnkp Pnliprp1 Prkaca
Rab25 Rhoc Rxrg S100a16 S100a4 Serpinb1a Slc2a3 Spink1 Stard3 Stim1 Stk39 Tpd52l1 Tppp3 Try4 Ttr Unc93b1 Vps28 Vtn Yif1a
